X-linked deafness 7
Homo sapiens, Alliance of Genome Resources disease annotations

An X-linked nonsyndromic deafness characterized by congenital, bilateral, mixed or conductive hearing loss and other ear anomalies that has material basis in homozygous or hemizygous mutation in the GPRASP2 gene on chromosome Xq22.1.

Identifier: DOID:0111738
Synonyms: DFNX7; GPRASP2-RELATED CONDITION; X-linked external auditory canal atresia-dilated internal auditory canal-facial dysmorphism syndrome
Parent terms: is a X-linked nonsyndromic deafness
Evidence codes: IAGP association of genotype and phenotype

Associated genes (1):
- GPRASP2 (G protein-coupled receptor associated sorting protein 2): implicated, IAGP
